Organism: Homo sapiens
Source: Probes & Drugs

Targets (5):
- ADRA2C (adrenoceptor alpha 2C): biochemical pActivity 4.98
- TACR2 (tachykinin receptor 2): biochemical pActivity 4.55
- ADRA1D (adrenoceptor alpha 1D): biochemical pActivity 4.86
- HTR2A (5-hydroxytryptamine receptor 2A): biochemical pActivity 4.82
- PTH1R (parathyroid hormone 1 receptor): cellular pActivity 5.24

Compound: PD085986
